# UP158

Organism: Homo sapiens
Source: Probes & Drugs

Targets (9):
- ALDH1A1 (aldehyde dehydrogenase 1 family member A1): biochemical pActivity 4.5
- AMPC: biochemical pActivity 4.0
- HPGD (15-hydroxyprostaglandin dehydrogenase): biochemical pActivity 4.8
- HTT (huntingtin): biochemical pActivity 5.05
- KDM4E (lysine demethylase 4E): biochemical pActivity 4.55
- LMNA (lamin A/C): biochemical pActivity 5.05
- MAPT (microtubule associated protein tau): biochemical pActivity 4.8
- NPSR1 (neuropeptide S receptor 1): biochemical pActivity 5.5
- RORC (RAR related orphan receptor C): biochemical pActivity 4.65
